CEP57 (Homo sapiens): relations recorded in MSigDB transcription factor motif sets

CEP57 has its expression controlled by AR; CREB1; E4F1; IL10; LEF1; MAZ; MEIS1; MYC; PGR; SMAD1; SP1; TGIF1.